# chondrocyte development (GO:0002063)

Organism: Mus musculus
Source: miEAA, GO Annotations indirect mature

microRNAs (50):
mmu-miR-106a-5p, mmu-miR-129-5p, mmu-miR-124-5p, mmu-miR-133a-3p, mmu-miR-344d-3p, mmu-miR-343, mmu-miR-2861, mmu-miR-338-3p, mmu-miR-99b-5p, mmu-miR-23a-3p, mmu-miR-374b-5p, mmu-miR-500-3p, mmu-miR-100-5p, mmu-miR-17-5p, mmu-miR-501-3p, mmu-miR-3082-3p, mmu-miR-99a-5p, mmu-miR-93-5p, mmu-miR-410-3p, mmu-miR-344e-3p, mmu-miR-92a-3p, mmu-miR-181a-5p, mmu-miR-9-5p, mmu-miR-27a-3p, mmu-miR-124-3p,
mmu-miR-297a-5p, mmu-miR-467g, mmu-miR-455-3p, mmu-miR-615-5p, mmu-miR-370-3p, mmu-miR-202-3p, mmu-miR-362-3p, mmu-miR-369-3p, mmu-miR-26a-5p, mmu-miR-211-5p, mmu-miR-145a-5p, mmu-miR-217-5p, mmu-miR-204-5p, mmu-miR-202-5p, mmu-let-7b-5p, mmu-miR-34c-5p, mmu-miR-466i-3p, mmu-miR-329-3p, mmu-miR-3473c, mmu-miR-5101, mmu-miR-324-3p, mmu-miR-20a-5p, mmu-miR-712-5p, mmu-miR-362-5p, mmu-miR-684
